Gene class: Elevated expression in NK-cells (cell type)
Species: Homo sapiens
Database: Human Protein Atlas

Genes (452):
- CCDC97: (cell type enhanced, 78.8 nCPM)
- GZMK (granzyme K): (group enriched, 162.0 nCPM)
- KRT81: (cell type enhanced, 59.7 nCPM)
- OXNAD1: (cell type enhanced, 186.3 nCPM)
- HSH2D: (cell type enhanced, 205.9 nCPM)
- FGD3: (cell type enhanced, 136.2 nCPM)
- MFNG: (cell type enhanced, 41.7 nCPM)
- SKAP1: (cell type enhanced, 1237.0 nCPM)
- COLQ: (cell type enhanced, 87.4 nCPM)
- ENSG00000290149: (cell type enhanced, 38.3 nCPM)
- UTS2: (cell type enhanced, 17.7 nCPM)
- CARD11: (cell type enhanced, 601.4 nCPM)
- NCALD: (cell type enhanced, 627.4 nCPM)
- TRAF1: (cell type enhanced, 78.8 nCPM)
- SIDT1: (cell type enhanced, 189.6 nCPM)
- IL2RG: (cell type enhanced, 11.3 nCPM)
- MLC1: (cell type enhanced, 34.5 nCPM)
- ST8SIA4: (cell type enhanced, 131.0 nCPM)
- SLCO4C1: (cell type enhanced, 60.4 nCPM)
- FLI1: (cell type enhanced, 256.8 nCPM)
- CBLB: (cell type enhanced, 1303.7 nCPM)
- KLRB1: (group enriched, 950.8 nCPM)
- GPR171: (cell type enhanced, 44.1 nCPM)
- CYTH4: (cell type enhanced, 50.7 nCPM)
- ENSG00000265118: (cell type enhanced, 2.1 nCPM)
- ITGAM: (cell type enhanced, 98.7 nCPM)
- SPN: (cell type enhanced, 2.7 nCPM)
- KLRF1: (cell type enriched, 512.1 nCPM)
- ARHGAP4: (cell type enhanced, 28.1 nCPM)
- BTG1: (cell type enhanced, 1735.7 nCPM)
- CD160: (cell type enhanced, 111.5 nCPM)
- PARVG: (cell type enhanced, 50.3 nCPM)
- NKG7: (cell type enhanced, 2043.7 nCPM)
- FCRL3: (cell type enhanced, 47.1 nCPM)
- KIR2DL4: (cell type enriched, 14.9 nCPM)
- CNOT6L: (cell type enhanced, 1164.4 nCPM)
- GSAP: (cell type enhanced, 285.0 nCPM)
- KRT86: (cell type enhanced, 71.6 nCPM)
- LCP1: (cell type enhanced, 569.2 nCPM)
- TRDC: (cell type enhanced, 203.3 nCPM)
- TAP2: (cell type enhanced, 3.6 nCPM)
- GHSR: (cell type enhanced, 1.8 nCPM)
- CD244: (cell type enhanced, 76.1 nCPM)
- ISG20: (cell type enhanced, 306.0 nCPM)
- ZBED4: (cell type enhanced, 102.3 nCPM)
- MCTP2: (cell type enhanced, 1094.8 nCPM)
- CEP78 (centrosomal protein 78): (cell type enhanced, 164.1 nCPM)
- PLEKHF1: (cell type enhanced, 51.5 nCPM)
- IFNL1: (group enriched, 4.8 nCPM)
- WAS: (cell type enhanced, 78.0 nCPM)
- ANXA2R: (cell type enhanced, 1.0 nCPM)
- WNT1: (cell type enhanced, 1.9 nCPM)
- STK17A: (cell type enhanced, 459.5 nCPM)
- PTPN22: (cell type enhanced, 505.8 nCPM)
- LCK: (cell type enhanced, 172.2 nCPM)
- FYN: (cell type enhanced, 1966.4 nCPM)
- SATB1: (cell type enhanced, 221.6 nCPM)
- SOCS1: (cell type enhanced, 133.3 nCPM)
- RASSF1: (cell type enhanced, 152.2 nCPM)
- PIK3R5: (cell type enhanced, 383.0 nCPM)
- MYO1G (myosin IG): (cell type enhanced, 69.0 nCPM)
- TAP1: (cell type enhanced, 8.4 nCPM)
- GIMAP5: (cell type enhanced, 7.4 nCPM)
- GPRIN3: (cell type enhanced, 263.8 nCPM)
- PTPRCAP: (cell type enhanced, 12.4 nCPM)
- IL2RB: (cell type enhanced, 288.1 nCPM)
- OR4D1: (cell type enhanced, 2.0 nCPM)
- ULBP2: (cell type enhanced, 6.5 nCPM)
- ABHD15 (abhydrolase domain containing 15): (cell type enhanced, 26.0 nCPM)
- SLFN13: (cell type enhanced, 93.6 nCPM)
- TRGC1 (T cell receptor gamma constant 1): (cell type enhanced, 16.6 nCPM)
- LAT: (cell type enhanced, 5.8 nCPM)
- CRTAM: (cell type enhanced, 73.8 nCPM)
- BTN3A1: (cell type enhanced, 96.5 nCPM)
- ENSG00000255641: (group enriched, 28.1 nCPM)
- TRGV8: (cell type enhanced, 1.4 nCPM)
- CEMIP2 (cell migration inducing hyaluronidase 2): (cell type enhanced, 1572.1 nCPM)
- LSP1: (cell type enhanced, 32.7 nCPM)
- TRPV2 (transient receptor potential cation channel subfamily V member 2): (cell type enhanced, 37.9 nCPM)
- TMEM71: (cell type enhanced, 149.5 nCPM)
- IL21R: (cell type enhanced, 109.0 nCPM)
- CHST12: (cell type enhanced, 148.4 nCPM)
- PTGDR: (cell type enhanced, 167.1 nCPM)
- RASSF5: (cell type enhanced, 120.6 nCPM)
- NMUR1: (cell type enhanced, 35.9 nCPM)
- LIM2: (cell type enhanced, 4.7 nCPM)
- GPR141 (G protein-coupled receptor 141): (cell type enhanced, 4.1 nCPM)
- ITGAD: (cell type enhanced, 9.5 nCPM)
- MMP23B: (cell type enhanced, 3.5 nCPM)
- APOBR: (cell type enhanced, 32.3 nCPM)
- TNFSF14 (TNF superfamily member 14): (cell type enhanced, 53.3 nCPM)
- SLC38A1: (cell type enhanced, 605.1 nCPM)
- PRKX: (cell type enhanced, 337.5 nCPM)
- GNLY (granulysin): (cell type enriched, 3025.1 nCPM)
- MATK: (group enriched, 179.7 nCPM)
- GAB3: (cell type enhanced, 95.1 nCPM)
- EVL: (cell type enhanced, 433.1 nCPM)
- FCER1G: (cell type enhanced, 482.7 nCPM)
- ERFL: (cell type enhanced, 3.7 nCPM)
- IFITM1: (cell type enhanced, 153.3 nCPM)
- CD48: (cell type enhanced, 216.7 nCPM)
- ABI3 (ABI family member 3): (cell type enhanced, 80.5 nCPM)
- AGPAT4: (cell type enhanced, 213.0 nCPM)
- FAM117A: (cell type enhanced, 102.8 nCPM)
- GIMAP4: (cell type enhanced, 104.0 nCPM)
- TMEM156 (transmembrane protein 156): (cell type enhanced, 93.5 nCPM)
- XCL1: (group enriched, 232.2 nCPM)
- SIPA1: (cell type enhanced, 84.4 nCPM)
- TRGV9: (cell type enhanced, 24.6 nCPM)
- GPR68: (cell type enhanced, 26.5 nCPM)
- LEPROTL1: (cell type enhanced, 268.0 nCPM)
- CLEC2B: (cell type enhanced, 396.8 nCPM)
- MYBL1: (cell type enhanced, 260.0 nCPM)
- PTGER4: (cell type enhanced, 135.9 nCPM)
- CD72: (cell type enhanced, 42.4 nCPM)
- KIF21B: (cell type enhanced, 39.6 nCPM)
- CCL3L3 (C-C motif chemokine ligand 3 like 3): (group enriched, 3.9 nCPM)
- IQGAP2 (IQ motif containing GTPase activating protein 2): (cell type enhanced, 960.4 nCPM)
- CD2: (group enriched, 142.3 nCPM)
- HLA-F: (cell type enhanced, 136.9 nCPM)
- KLRF2: (cell type enhanced, 14.1 nCPM)
- KIR2DL1: (cell type enriched, 1.8 nCPM)
- ICAM2: (cell type enhanced, 83.6 nCPM)
- ZNF331: (cell type enhanced, 722.3 nCPM)
- STK10: (cell type enhanced, 398.4 nCPM)
- CCND3: (cell type enhanced, 865.4 nCPM)
- CD53: (cell type enhanced, 455.4 nCPM)
- PTGER2: (cell type enhanced, 68.7 nCPM)
- TBX21: (group enriched, 95.2 nCPM)
- TMIGD2: (group enriched, 147.0 nCPM)
- ITGAL: (cell type enhanced, 292.9 nCPM)
- FCRLB: (cell type enhanced, 5.6 nCPM)
- DENND2D: (cell type enhanced, 111.7 nCPM)
- TIGIT: (group enriched, 59.4 nCPM)
- SELPLG: (cell type enhanced, 109.6 nCPM)
- TNFSF8: (cell type enhanced, 26.8 nCPM)
- IL10RA: (cell type enhanced, 87.3 nCPM)
- EMB: (cell type enhanced, 261.0 nCPM)
- PLEKHA2: (cell type enhanced, 265.8 nCPM)
- BTN3A3: (cell type enhanced, 28.0 nCPM)
- STAT4 (signal transducer and activator of transcription 4): (cell type enhanced, 1245.0 nCPM)
- TNFRSF18 (TNF receptor superfamily member 18): (cell type enhanced, 118.4 nCPM)
- ARHGAP45: (cell type enhanced, 93.1 nCPM)
- PPP2R5C (protein phosphatase 2 regulatory subunit B'gamma): (cell type enhanced, 888.6 nCPM)
- DRAXIN: (cell type enhanced, 15.7 nCPM)
- KLHL6: (cell type enhanced, 61.0 nCPM)
- RNF166: (cell type enhanced, 82.2 nCPM)
- KIR3DL1: (cell type enriched, 5.9 nCPM)
- APBA2: (cell type enhanced, 65.1 nCPM)
- SH3KBP1: (cell type enhanced, 448.6 nCPM)
- TXK: (cell type enhanced, 792.4 nCPM)
- ARL4C: (cell type enhanced, 439.9 nCPM)
- IKZF3 (IKAROS family zinc finger 3): (group enriched, 309.7 nCPM)
- RAC2: (cell type enhanced, 319.9 nCPM)
- GPR18: (cell type enhanced, 31.4 nCPM)
- CDC42SE1: (cell type enhanced, 268.3 nCPM)
- TTC38: (cell type enhanced, 132.0 nCPM)
- TRBC2: (cell type enhanced, 89.9 nCPM)
- SIRPG: (cell type enhanced, 10.0 nCPM)
- DOCK2: (cell type enhanced, 298.0 nCPM)
- TRIM22: (cell type enhanced, 119.8 nCPM)
- LAX1: (cell type enhanced, 51.2 nCPM)
- CHST2: (cell type enhanced, 39.8 nCPM)
- STK4: (cell type enhanced, 610.9 nCPM)
- IFNG: (group enriched, 231.6 nCPM)
- ADCY7: (cell type enhanced, 101.2 nCPM)
- PROX2: (cell type enhanced, 3.9 nCPM)
- MICB: (cell type enhanced, 1.9 nCPM)
- TAMALIN: (cell type enhanced, 71.3 nCPM)
- TRGV2: (group enriched, 1.9 nCPM)
- RAB29: (cell type enhanced, 76.6 nCPM)
- DENND1C: (cell type enhanced, 63.0 nCPM)
- MAP4K1: (cell type enhanced, 18.4 nCPM)
- IGFLR1: (cell type enhanced, 7.8 nCPM)
- ZNF600: (cell type enhanced, 59.2 nCPM)
- AOAH: (cell type enhanced, 1697.6 nCPM)
- KLRC4: (cell type enhanced, 3.9 nCPM)
- ITGAE: (cell type enhanced, 152.1 nCPM)
- INPP4A (inositol polyphosphate-4-phosphatase type I A): (cell type enhanced, 267.1 nCPM)
- P2RY8: (cell type enhanced, 211.3 nCPM)
- YES1: (cell type enhanced, 528.7 nCPM)
- ADGRG5: (cell type enhanced, 137.6 nCPM)
- CD38: (cell type enhanced, 154.0 nCPM)
- H1-4: (cell type enhanced, 112.1 nCPM)
- XCL2: (group enriched, 321.9 nCPM)
- MAPRE2: (cell type enhanced, 490.8 nCPM)
- DTHD1: (cell type enhanced, 206.0 nCPM)
- IL9R: (cell type enhanced, 3.9 nCPM)
- PDE7A: (cell type enhanced, 555.4 nCPM)
- RINL: (cell type enhanced, 12.1 nCPM)
- SNX20 (sorting nexin 20): (cell type enhanced, 23.7 nCPM)
- H1-3: (cell type enhanced, 144.8 nCPM)
- NCR1: (cell type enriched, 24.0 nCPM)
- HELB: (cell type enhanced, 122.5 nCPM)
- BCL11B: (cell type enhanced, 151.1 nCPM)
- ATM: (cell type enhanced, 485.7 nCPM)
- PSMB9: (cell type enhanced, 119.3 nCPM)
- RCSD1: (cell type enhanced, 184.8 nCPM)
- ARHGEF1: (cell type enhanced, 165.3 nCPM)
- TNFRSF9: (cell type enhanced, 26.3 nCPM)
- DOK2: (cell type enhanced, 146.1 nCPM)
- AXIN1: (cell type enhanced, 91.2 nCPM)
- KRT73: (cell type enhanced, 2.0 nCPM)
- LINGO2: (cell type enhanced, 406.2 nCPM)
- APOBEC3H: (cell type enhanced, 13.4 nCPM)
- TRGC2: (cell type enhanced, 54.0 nCPM)
- TRGV10: (group enriched, 5.2 nCPM)
- RASA2: (cell type enhanced, 696.4 nCPM)
- SHISAL2A: (cell type enhanced, 33.3 nCPM)
- SLFN12L: (group enriched, 325.5 nCPM)
- TSEN54: (cell type enhanced, 81.6 nCPM)
- DOCK10: (cell type enhanced, 558.6 nCPM)
- S1PR5: (cell type enhanced, 81.7 nCPM)
- TOX: (cell type enhanced, 577.3 nCPM)
- FCRL6: (group enriched, 81.1 nCPM)
- HAVCR2: (group enriched, 174.7 nCPM)
- CD96: (cell type enhanced, 656.5 nCPM)
- PDE4A: (cell type enhanced, 237.4 nCPM)
- LAT2: (cell type enhanced, 148.0 nCPM)
- FCMR (Fc mu receptor): (cell type enhanced, 108.3 nCPM)
- PIK3CG: (cell type enhanced, 66.8 nCPM)
- VAV1: (cell type enhanced, 113.3 nCPM)
- CORO1A (coronin 1A): (cell type enhanced, 287.5 nCPM)
- TENT4B: (cell type enhanced, 212.1 nCPM)
- KIR3DL2: (cell type enriched, 2.1 nCPM)
- KLF12: (cell type enhanced, 691.4 nCPM)
- APOBEC3C: (cell type enhanced, 5.0 nCPM)
- PSTPIP1: (cell type enhanced, 59.0 nCPM)
- TARP: (cell type enhanced, 65.3 nCPM)
- C16orf54: (cell type enhanced, 50.5 nCPM)
- CXCR4: (cell type enhanced, 959.7 nCPM)
- DIP2A: (cell type enhanced, 279.2 nCPM)
- DPEP2: (cell type enhanced, 35.7 nCPM)
- ASTL: (cell type enhanced, 55.2 nCPM)
- FGR: (cell type enhanced, 84.3 nCPM)
- GPR15: (group enriched, 12.1 nCPM)
- STK17B: (cell type enhanced, 616.6 nCPM)
- CD247: (group enriched, 2151.4 nCPM)
- C11orf21: (cell type enhanced, 30.0 nCPM)
- PITPNC1: (cell type enhanced, 1400.8 nCPM)
- SEPTIN6: (cell type enhanced, 269.7 nCPM)
- IL27RA: (cell type enhanced, 8.0 nCPM)
- ADAM8: (cell type enhanced, 54.4 nCPM)
- ADAMTS17: (cell type enhanced, 235.2 nCPM)
- ETS1: (cell type enhanced, 688.7 nCPM)
- PARP8: (cell type enhanced, 1462.3 nCPM)
- TSPAN32: (cell type enhanced, 54.8 nCPM)
- CD7: (group enriched, 774.1 nCPM)
- ZC3HAV1: (cell type enhanced, 431.8 nCPM)
- FGFBP2: (group enriched, 326.0 nCPM)
- PSMB10 (proteasome 20S subunit beta 10): (cell type enhanced, 4.3 nCPM)
- GZMH (granzyme H): (group enriched, 163.2 nCPM)
- KLRG1: (cell type enhanced, 72.4 nCPM)
- GBP5: (cell type enhanced, 97.3 nCPM)
- SPON2: (cell type enhanced, 357.1 nCPM)
- GNG2: (cell type enhanced, 1112.2 nCPM)
- TGFB1: (cell type enhanced, 520.5 nCPM)
- GMFG: (cell type enhanced, 245.9 nCPM)
- RASAL3: (cell type enhanced, 98.1 nCPM)
- GML: (cell type enhanced, 7.9 nCPM)
- CDK17: (cell type enhanced, 522.5 nCPM)
- S1PR4: (cell type enhanced, 57.9 nCPM)
- KLRD1: (group enriched, 1052.7 nCPM)
- SEPTIN1: (cell type enhanced, 71.9 nCPM)
- SAMD3: (cell type enhanced, 533.6 nCPM)
- H2AC15: (cell type enhanced, 11.6 nCPM)
- CCR9: (cell type enhanced, 16.5 nCPM)
- TRAF3IP3: (cell type enhanced, 177.2 nCPM)
- CCL4L2 (C-C motif chemokine ligand 4 like 2): (cell type enhanced, 38.8 nCPM)
- CST7: (cell type enhanced, 596.0 nCPM)
- CIDEB: (cell type enhanced, 1.7 nCPM)
- CCDC69: (cell type enhanced, 120.7 nCPM)
- PRKCQ: (cell type enhanced, 275.2 nCPM)
- TNFRSF1B: (cell type enhanced, 219.0 nCPM)
- TC2N: (cell type enhanced, 90.9 nCPM)
- OPRM1: (cell type enhanced, 46.7 nCPM)
- SP140: (cell type enhanced, 153.9 nCPM)
- ZAP70: (cell type enhanced, 127.3 nCPM)
- CXCR6: (cell type enhanced, 28.3 nCPM)
- RIN3: (cell type enhanced, 322.2 nCPM)
- FASLG: (group enriched, 52.7 nCPM)
- CCL3: (cell type enhanced, 62.7 nCPM)
- LTB4R (leukotriene B4 receptor): (cell type enhanced, 2.0 nCPM)
- GZMA: (group enriched, 1124.5 nCPM)
- ORAI1: (cell type enhanced, 3.3 nCPM)
- SYTL3: (cell type enhanced, 1924.6 nCPM)
- SLFN5: (cell type enhanced, 176.0 nCPM)
- ZNF831: (cell type enhanced, 113.4 nCPM)
- ARK2C: (cell type enhanced, 63.6 nCPM)
- KLRC2: (cell type enhanced, 30.3 nCPM)
- SAMD9L: (cell type enhanced, 55.5 nCPM)
- PIK3CD: (cell type enhanced, 159.4 nCPM)
- CDC42SE2: (cell type enhanced, 926.7 nCPM)
- ZBP1: (cell type enhanced, 46.0 nCPM)
- KLRC1: (group enriched, 282.6 nCPM)
- CD69: (group enriched, 1210.9 nCPM)
- OSBPL5: (cell type enhanced, 165.0 nCPM)
- CSF2: (cell type enhanced, 8.1 nCPM)
- RHOH: (cell type enhanced, 358.5 nCPM)
- ST8SIA6: (cell type enhanced, 107.3 nCPM)
- TG: (cell type enhanced, 117.2 nCPM)
- OAS2: (cell type enhanced, 17.9 nCPM)
- TMC8 (transmembrane channel like 8): (cell type enhanced, 172.9 nCPM)
- VAV3 (vav guanine nucleotide exchange factor 3): (cell type enhanced, 673.7 nCPM)
- SRGN: (cell type enhanced, 2105.2 nCPM)
- TRAV13-2: (cell type enhanced, 1.1 nCPM)
- CD300A (CD300a molecule): (cell type enhanced, 100.4 nCPM)
- SIGLEC7: (cell type enhanced, 17.4 nCPM)
- KIR2DS4: (cell type enriched, 3.1 nCPM)
- ZEB2: (cell type enhanced, 1052.3 nCPM)
- TNFRSF4: (cell type enhanced, 20.0 nCPM)
- GPR174: (cell type enhanced, 71.8 nCPM)
- SH2D2A: (cell type enhanced, 125.2 nCPM)
- RGS1: (cell type enhanced, 433.4 nCPM)
- CYSLTR2: (cell type enhanced, 22.4 nCPM)
- IKZF1: (cell type enhanced, 596.0 nCPM)
- KLF2: (cell type enhanced, 428.9 nCPM)
- PZP: (cell type enhanced, 55.8 nCPM)
- TESPA1: (cell type enhanced, 41.3 nCPM)
- SASH3: (cell type enhanced, 80.2 nCPM)
- PRF1: (cell type enriched, 737.8 nCPM)
- GIMAP6 (GTPase, IMAP family member 6): (cell type enhanced, 43.3 nCPM)
- CASP8: (cell type enhanced, 214.4 nCPM)
- CCDC88C: (cell type enhanced, 249.0 nCPM)
- CEACAM21: (cell type enhanced, 6.7 nCPM)
- SCML4: (cell type enhanced, 317.6 nCPM)
- GZMB: (group enriched, 795.0 nCPM)
- UBASH3A: (cell type enhanced, 9.3 nCPM)
- FAM78A (family with sequence similarity 78 member A): (cell type enhanced, 33.2 nCPM)
- BIN2: (cell type enhanced, 339.3 nCPM)
- GNPTAB: (cell type enhanced, 335.5 nCPM)
- ITGA4: (cell type enhanced, 416.5 nCPM)
- HCST: (cell type enhanced, 726.2 nCPM)
- ARHGAP9: (cell type enhanced, 147.3 nCPM)
- PLCXD2: (cell type enhanced, 54.7 nCPM)
- KLRK1: (group enriched, 22.5 nCPM)
- ATP8B4: (cell type enhanced, 386.7 nCPM)
- CD37: (cell type enhanced, 184.1 nCPM)
- NLRC3: (cell type enhanced, 107.6 nCPM)
- PYHIN1: (group enriched, 495.0 nCPM)
- ITGB2: (cell type enhanced, 269.4 nCPM)
- CCL5: (group enriched, 175.0 nCPM)
- WIPF1: (cell type enhanced, 493.1 nCPM)
- PIK3IP1: (cell type enhanced, 166.3 nCPM)
- KLHDC7B: (cell type enhanced, 2.8 nCPM)
- LFNG (LFNG O-fucosylpeptide 3-beta-N-acetylglucosaminyltransferase): (cell type enhanced, 32.5 nCPM)
- ANKRD44: (cell type enhanced, 722.4 nCPM)
- CREM: (cell type enhanced, 691.5 nCPM)
- APBB1IP: (cell type enhanced, 353.3 nCPM)
- PATL2: (cell type enhanced, 25.7 nCPM)
- TNIP3: (cell type enhanced, 19.4 nCPM)
- HLA-E: (cell type enhanced, 96.3 nCPM)
- SLA2: (cell type enhanced, 257.5 nCPM)
- GZMM: (group enriched, 209.9 nCPM)
- GOLGA8M (golgin A8 family member M): (cell type enhanced, 3.3 nCPM)
- HLA-B: (cell type enhanced, 210.1 nCPM)
- IL12RB2: (cell type enhanced, 355.6 nCPM)
- ABHD17A: (cell type enhanced, 150.7 nCPM)
- S1PR1: (cell type enhanced, 20.7 nCPM)
- PIK3R1: (cell type enhanced, 628.4 nCPM)
- NFATC2: (cell type enhanced, 321.7 nCPM)
- CMC1: (cell type enhanced, 491.4 nCPM)
- GPR65: (cell type enhanced, 216.8 nCPM)
- CTSW: (cell type enhanced, 455.0 nCPM)
- CD3E: (cell type enhanced, 137.0 nCPM)
- TMC6: (cell type enhanced, 94.2 nCPM)
- PIP4K2A: (cell type enhanced, 1232.7 nCPM)
- NLRP1 (NLR family pyrin domain containing 1): (cell type enhanced, 165.3 nCPM)
- KCNAB2: (cell type enhanced, 125.6 nCPM)
- RAB8B (RAB8B, member RAS oncogene family): (cell type enhanced, 568.0 nCPM)
- NCR3: (cell type enhanced, 45.2 nCPM)
- PPP1R16B: (cell type enhanced, 516.2 nCPM)
- PIF1: (cell type enhanced, 11.2 nCPM)
- LPCAT1 (lysophosphatidylcholine acyltransferase 1): (cell type enhanced, 59.4 nCPM)
- IL12RB1: (cell type enhanced, 29.9 nCPM)
- TRAT1: (cell type enhanced, 42.1 nCPM)
- RFTN1: (cell type enhanced, 266.7 nCPM)
- RASA3: (cell type enhanced, 69.3 nCPM)
- ITGB7: (cell type enhanced, 40.3 nCPM)
- RASGRP1: (cell type enhanced, 153.8 nCPM)
- GPR82: (cell type enhanced, 13.8 nCPM)
- TYROBP: (cell type enhanced, 645.5 nCPM)
- PRR5L (proline rich 5 like): (cell type enhanced, 103.8 nCPM)
- MYO1F: (cell type enhanced, 368.3 nCPM)
- ZNF80: (group enriched, 3.3 nCPM)
- AGAP2: (cell type enhanced, 21.5 nCPM)
- ARHGAP25: (cell type enhanced, 143.0 nCPM)
- ICAM3 (intercellular adhesion molecule 3): (cell type enhanced, 123.3 nCPM)
- F2RL2: (cell type enhanced, 9.7 nCPM)
- NR4A2: (cell type enhanced, 505.6 nCPM)
- TBC1D31: (cell type enhanced, 93.6 nCPM)
- NLRC5: (cell type enhanced, 107.7 nCPM)
- GOLGA8O (golgin A8 family member O): (cell type enhanced, 4.1 nCPM)
- ITK: (cell type enhanced, 295.4 nCPM)
- CLEC2D (C-type lectin domain family 2 member D): (cell type enhanced, 299.0 nCPM)
- AKAP5 (A-kinase anchoring protein 5): (cell type enhanced, 30.0 nCPM)
- PALD1: (cell type enhanced, 247.1 nCPM)
- P2RY11: (cell type enhanced, 16.3 nCPM)
- IL2RA: (cell type enhanced, 18.6 nCPM)
- TBC1D10C: (cell type enhanced, 112.2 nCPM)
- SLAMF6: (cell type enhanced, 109.7 nCPM)
- PARP15: (cell type enhanced, 113.6 nCPM)
- SH2D1A: (cell type enhanced, 11.7 nCPM)
- PTPN7: (cell type enhanced, 127.0 nCPM)
- CYTIP: (cell type enhanced, 459.5 nCPM)
- EOMES: (group enriched, 67.7 nCPM)
- PVRIG: (cell type enhanced, 1.4 nCPM)
- SH2D1B: (group enriched, 167.4 nCPM)
- ADGRE5: (cell type enhanced, 656.2 nCPM)
- FSD1: (cell type enhanced, 24.7 nCPM)
- PDZD4: (cell type enhanced, 20.4 nCPM)
- IL32 (interleukin 32): (cell type enhanced, 570.8 nCPM)
- P2RY10: (group enriched, 48.2 nCPM)
- RHEBL1: (cell type enhanced, 16.6 nCPM)
- GIMAP2 (GTPase, IMAP family member 2): (cell type enhanced, 39.5 nCPM)
- METRNL: (cell type enhanced, 29.0 nCPM)
- AREG: (cell type enhanced, 1412.3 nCPM)
- RNF125: (cell type enhanced, 46.6 nCPM)
- GBP4: (cell type enhanced, 41.2 nCPM)
- NCR2: (group enriched, 11.1 nCPM)
- JAK3: (cell type enhanced, 58.3 nCPM)
- EVI2A: (cell type enhanced, 26.1 nCPM)
- ARHGAP30: (cell type enhanced, 129.5 nCPM)
- APOBEC3G: (cell type enhanced, 166.4 nCPM)
- AKNA: (cell type enhanced, 456.1 nCPM)
- GIMAP7 (GTPase, IMAP family member 7): (cell type enhanced, 199.9 nCPM)
- TRBC1: (group enriched, 147.9 nCPM)
- PIK3AP1: (cell type enhanced, 178.2 nCPM)
- CHST11: (cell type enhanced, 831.1 nCPM)
- GFOD1: (cell type enhanced, 298.2 nCPM)
- GPSM3: (cell type enhanced, 8.1 nCPM)
- DEF6: (cell type enhanced, 91.7 nCPM)
- ARHGDIB: (cell type enhanced, 536.7 nCPM)
- APOL6: (cell type enhanced, 120.7 nCPM)
- NCKAP1L: (cell type enhanced, 105.4 nCPM)
- ENSG00000285868: (cell type enhanced, 29.1 nCPM)
- CCL4: (cell type enhanced, 414.0 nCPM)
- LIMD2: (cell type enhanced, 3.4 nCPM)
- PRKCH: (cell type enhanced, 1248.0 nCPM)
- BTN3A2: (cell type enhanced, 124.4 nCPM)
- REL: (cell type enhanced, 631.2 nCPM)
- CATSPER1: (cell type enhanced, 12.1 nCPM)
- ABCB1: (cell type enhanced, 216.6 nCPM)
- CLN3: (cell type enhanced, 7.5 nCPM)
- APOBEC3D: (cell type enhanced, 1.7 nCPM)
- RUNX3: (cell type enhanced, 582.8 nCPM)
- DUSP2: (cell type enhanced, 662.5 nCPM)
- GFI1: (cell type enhanced, 21.4 nCPM)
- LY9: (cell type enhanced, 53.0 nCPM)
- PRR5: (cell type enhanced, 27.1 nCPM)
- FCRL4 (Fc receptor like 4): (group enriched, 3.8 nCPM)
- SLAMF7: (cell type enhanced, 101.0 nCPM)
